Disease: Galloway-Mowat syndrome 2
Species: Rattus norvegicus
Database: Rat Genome Database disease ontology annotations
Description: A Galloway-Mowat syndrome that has material basis in hemizygous mutation in the LAGE3 gene on chromosome Xq28.
Identifier: DOID:0080244
Synonyms: Galloway-Mowat syndrome 2, X-linked; GAMOS2; LAGE3-RELATED CONDITION
Parent terms: is a X-linked recessive disease; is a Galloway-Mowat syndrome
Evidence codes: ISO sequence orthology

Genes annotated directly (1):
- Lage3 (L antigen family, member 3): ISO from OMIM; ISO from ClinVar PMID:25741868
